Disease: Stickler syndrome
Species: Rattus norvegicus
Database: Alliance of Genome Resources disease annotations
Description: A syndrome that is characterized by a distinctive facial appearance, eye abnormalities, hearing loss, and joint problems.
Identifier: DOID:0080046
Parent terms: is a syndrome; is a connective tissue disease
Child terms with annotated genes: Stickler syndrome 2 (1); Stickler syndrome 1 (1); otospondylomegaepiphyseal dysplasia, autosomal dominant (1)
Evidence codes: IEA electronic annotation

Associated genes (5):
- Col11a2 (collagen type XI alpha 2 chain): implicated via orthology, IEA based on Col11a2 (Mmu)
- Col2a1 (collagen type II alpha 1 chain): implicated via orthology, IEA based on COL2A1 (Hsa)
- Col9a1 (collagen type IX alpha 1 chain): implicated via orthology, IEA based on COL9A1 (Hsa)
- Col9a2 (collagen type IX alpha 2 chain): implicated via orthology, IEA based on COL9A2 (Hsa)
- Col9a3 (collagen type IX alpha 3 chain): implicated via orthology, IEA based on COL9A3 (Hsa)

Further genes annotated to more specific terms (1):
Col11a1
